death domain binding
Mus musculus, Gene Ontology annotations

Binding to a death domain of a protein. The death domain (DD) is a homotypic protein interaction module composed of a bundle of six alpha-helices. DD bind each other forming oligomers. Some DD-containing proteins are involved in the regulation of apoptosis and inflammation through their activation of caspases and NF-kappaB.

Identifier: GO:0070513
Parent terms: is a protein domain specific binding
Child terms with annotated genes: BH3 domain binding (8)
Aspect: molecular function
Evidence codes: IEA electronic annotation; ISO sequence orthology

Genes annotated directly (3):
- Cradd (CASP2 and RIPK1 domain containing adaptor with death domain): enables, IEA; ISO
- Ripk1 (receptor (TNFRSF)-interacting serine-threonine kinase 1): enables, IEA; ISO
- Tradd (TNFRSF1A-associated via death domain): enables, IEA; ISO

Further genes annotated to more specific terms (8):
- Bax (BCL2-associated X protein)
- Irgm1 (immunity-related GTPase family M member 1)
- Bcl2l1 (BCL2-like 1)
- Rack1 (receptor for activated C kinase 1)
- Irgm2 (immunity-related GTPase family M member 2)
- Bcl2 (B cell leukemia/lymphoma 2)
- Igtp (interferon gamma induced GTPase)
- Mcl1 (myeloid cell leukemia sequence 1)
